PMC8016635 F2
Homo sapiens, Enrichr library PFOCR Pathways 2023

Study: PMC8016635
Set type: genes read from a pathway figure of a published paper
Resource: https://pfocr.wikipathways.org/

Genes (9):
- ATF4 (activating transcription factor 4)
- DDR2 (discoidin domain receptor tyrosine kinase 2)
- DKK2 (dickkopf Wnt signaling pathway inhibitor 2)
- EIF2A (eukaryotic translation initiation factor 2A)
- FOXO1 (forkhead box O1)
- MAK (male germ cell associated kinase)
- NFATC1 (nuclear factor of activated T cells 1)
- RUNX2 (RUNX family transcription factor 2)
- WNT4 (Wnt family member 4)
